# NCIH2196

Organism: Homo sapiens
Source: Harmonizome dataset CCLE Cell Line Gene Expression Profiles
Set type: cell line
Association: gene-cell line associations by differential expression of gene across cell lines
Measurement: gene expression by microarray

disease: carcinoma; small cell lung cancer (lung primary) (Cell Line Ontology, CLO_0008063)

High expression (466):
PCDHGB6, TMEM145, CFAP74, RETNLB, MEIOC, IFT80, FAM171A2, IQCN, MELTF-AS1, SEC22A, ARFGAP3, CHRM4, SPIDR, ACYP1, PGF, AGT, FAM131A, CRACDL, LOC100506289, GABRD, KRTAP1-3, CHGB, PCP4, HDHD5-AS1, NPM2,
AMH, SHISA2, EXTL3, GDE1, LINC00574, RHBDD2, BRICD5, ZMAT4, CDH26, CNGA4, ZBTB20, RAX, KCNK3, CRTAC1, DPP10, SPPL2B, ARL6IP1, EYA4, DAPL1, PODXL2, LOC90246, RFC4, RGS17, PLIN5, SYT17,
ALG6, OPRK1, CNTNAP5, LOC729296, GRM8, VPS52, CA10, LAIR2, CNFN, JAM3, CCDC14, RIBC2, CA4, RTBDN, MRTFB, GNA14, DEXI, ADAMTSL2, ZNF396, RMST, MIR646HG, PLIN4, OBP2B, NDUFB4, LOC441204,
NGB, SUGT1P1, TSN, TRAV40, NR0B2, TPH1, UBXN2B, PGBD5, TM7SF3, HLTF, TMEM44, SCN1B, CTSF, IP6K3, LIFR, LIN7B, SCG2, LINC00242, KLF11, REPIN1, SHISA8, DPY19L2, ASCL1, NIPSNAP2, MIRLET7BHG,
LGI2, SIX2, SCD5, RPA2, ABHD8, C10orf95, PCSK1N, CDC7, LRCH3, DMPK, ERICH5, KRABD1-AS1, CCDC89, ADCYAP1, TMEM52, INTS4P1, CCDC40, TAS1R1, HEXD, HMGN3, BRME1, KCNMB2, KIAA2013, KCNC1, TLE5,
KIF1A, ID4, DLGAP2, MAN1C1, FBLN7, KRT83, AKT2, IGSF21, ZDHHC21, MBD4, SERGEF, CACNA1I, CCNL1, SSX2IP, FAABTP, PDSS2, NEURL1B, DHRS7, PLA2G3, EMC10, PFKFB2, ZNF713, TRPM8, PCSK2, FAM174A,
COMMD2, HES6, ST8SIA5, GGT7, MEGF8, KLHDC7A, NRTN, SESTD1, ECT2, LDB3, COX8A, PIGX, COQ10A, HIF3A, C2CD5, PXYLP1, TTTY15, ADCY2, PACSIN2, HPN, SLC6A3, KCNJ11, CDH22, DLL1, SUSD6,
TSPAN12, H1-2, TUSC3, EPOR, CAMK2N2, TRIM67, SLC12A7, KANSL1-AS1, FBXO44, MTX2, ELAPOR1, GAA, SMOC1, XKR4, FRMPD1, METTL23, MAGEF1, SLC35A5, ZNF214, LHFPL5, COL4A5, PSIP1, SCN2A, MAPK8IP1, SLC12A5,
SLC22A17, CAMK2B, ABHD3, PCSK1, FGF14, SCAND1, OR51E2, PCYOX1L, ERFE, DPYSL3, CASD1, SLC24A3, XXYLT1, MPPE1, LRRC8B, C2orf15, TIGD3, MANEAL, FAM3B, FAM167A, PLAAT1, CCDC83, TMEM270, PRKCH, REV1,
TFCP2L1, SLC25A48, CHRNA9, TCERG1L, MFSD6, NPTX1, TSHZ2, RASEF, LY6H, CCR8, MGC2889, SLC35G2, ASTN2, NKX2-1, NDFIP1, MT3, LRP4, GFM1, MRFAP1, ANKRD65, TM7SF2, TAF6, RAB3IP, EPB41L5, DNAJC19,
KCNK10, C16orf89, CALCA, CDON, AK9, DMRT2, INO80E, ICMT, MED21, MARCHF2, KIAA0087, RAB2B, FOXJ1, KDM5D, TOX, NXPH4, PCDHB3, PLCD4, POPDC1-AS1, NRIP3, TYMSOS, CD99L2, LDHB, GRIN2C, RAD9B,
TBCCD1, JAKMIP1, SCN3A, ZDHHC23, BEX3, DOCK3, TMEM61, MIR497HG, RELN, IL19, HOXD10, DTNB, MLF1, NELL1, DNALI1, LOC145837, MTMR7, HLA-C, ZC2HC1C, RECQL, RANBP2, GAD2, TMED4, MYRIP, NFIA,
HECTD4, KLHL42, WIF1, DBH-AS1, CDC50B, CRYGS, TM2D1, PLGRKT, EDN2, DYNC2I2, PDK4, ZBTB8B, RSRC1, CBFA2T2, SOX4, GRP, E4F1, NOL4, CCP110, TMEM116, HAGLR, JAKMIP2, MMP24, NVL, ZNF513,
RAB11FIP3, NKAIN2, TDRP, UBE2U, CACNA1A, PIGF, DRC1, SLC4A8, CHRNA5, UNC80, NEB, ANO8, CXCL17, DNAH8, TDH, EPHX1, NSG2, GPATCH8, DLGAP1, ST6GAL1, PRKAR1A, TPPP, TMBIM6, SV2B, SLC4A4,
NUDC, ADCY5, ENHO, APLP1, GCA, FAIM2, SELENOW, RASD1, DTNA, CPNE4, ABHD12, SEC11C, CDKN2C, NUP62CL, SLC26A11, ESYT3, BAZ2B, GABRG3, MYT1L, ANOS1, PP12719, KCNJ6, SEZ6L2, GBA2, STAG3,
H1-10, IGSF5, NAV2, SEZ6L, CADPS2, SMC4, FBXW2, CXCL14, FXYD6, ICA1L, SFTA3, MS4A8, MDK, SPTBN4, MMUT, FN3KRP, NGFR, WSCD2, ATP1B1, PRKCSH, HINT2, APOD, NRSN1, CMAS, PCA3,
GLYATL1, FAM178B, PAXBP1-AS1, ACTL6B, OPA1, TMEM259, DZIP3, GRIK3, CALCB, SERTM1, ADGRB1, SPARCL1, ROGDI, PCDHB7, RTL6, ATP2B3, LOC643072, PCNP, SRP9, SLC14A1, TMEM151B, COLCA1, SLC38A10, HPCAL4, PCDHAC2,
PAM, GPC3, CLSTN1, NOTUM, CCNE2, MGAT4A, CNKSR3, RIMKLA, CLTCL1, HTR3A, CCKBR, KLHL41, ARMCX4, MTMR9LP, MADD, ACO2, MRFAP1L1, TCEAL2, PPP2R2B, CHD5, RNF183, AVIL, TMEM50A, MYO3A, NKX2-1-AS1,
RTN2, PYGM, SDK2, HOXD11, GRIA2, NTRK1, CYP4B1, SYNE2, GDPD5, DOK6, CSRNP3, FLJ22184, LSG1, KCNA1, ABCC8, CPLANE1

Low expression (528):
RPL4, TFB2M, CLPX, RTL10, HEATR1, NDEL1, RPL23, SLC25A26, PEX13, IPO11, OXR1, DDX21, COX15, MIEF1, NOA1, GID4, SAR1A, XPO4, SRP72, ADSS2, FIP1L1, OGFOD1, AVEN, GLUD1, PSME4,
REST, CLEC4F, EIF3L, BTF3, EIF3D, AFG2B, GCAT, RPL3, BNIP2, DIMT1, A2ML1, DNAJA2, EIF3J, ACE2, TRAC, RPL14, RIOK2, KARS1, PABPC4, GEMIN4, CTU2, RSL24D1, RPUSD2, PABPC3, RPL10L,
RTCB, TOMM20, PELO, RPAP1, NAF1, RTF1, NAA15, IFT20, EXOSC1, CEP43, MRGPRF, MAGEB3, PRDM9, NUFIP2, NOC3L, UBE2D3, PPP4R3B, IMPDH2, YME1L1, MRPL45, NOB1, SLC7A6OS, ETFB, USP25, RPL8,
PIK3R1, BMS1, BBX, TREML4, SERTAD2, PDCD11, RAP1GDS1, UTP6, OGA, GAB1, RPL13, TSR1, PPRC1, IMMT, STK17B, CERT1, SERPINA5, MRPL19, TRA2A, ALDH18A1, CPSF2, SUCLG1, UFSP1, SSTR1, PPA1,
PDCD7, AEN, SLC7A5, LOC286059, TERB2, WNT2B, C6orf120, CCDC85C, CRYBG3, GDI2, UTP15, ABRAXAS1, ESYT2, DUSP11, CSNK2A2, AATF, HERPUD1, BTRC, RASA1, TWNK, RASGRP3, IL25, USP3, NOP2, METAP1,
RIOX2, PER1, TPP2, NPAP1, RPL28, APOA4, XRCC4, HPS6, CDK7, SCN5A, NUDT2, DUSP18, SEC24D, THEM4, SRF, SNHG8, MT4, ACACA, TYW3, DDX50, LOC93432, GTF2F2, AP1B1, LOC100507534, CINP,
G3BP2, RABEPK, GABPB1, TMEM100, VPS4A, TRPV3, NLRC4, INPP5A, EDC4, PUS1, SPINK6, POLG, SHOC2, MC3R, RBM33, GAPDH, GJA5, CRYZ, EMG1, ASB3, FABP1, GNL3, MTREX, PRKAG3, C2orf42,
EWSR1, DESI2, YWHAH, AAGAB, ADAM20, ELP2, WDR73, CUL2, DDX47, POLR1F, RNF113A, LONP2, WNK1, SENP8, TANGO2, ARIH1, ADPRM, TUBGCP2, ADO, ABCE1, MYBBP1A, SCO2, GCC1, DNAAF5, FBXO22,
MRPS18A, POLR3A, POU4F2, NRBF2, RAG1, IP6K1, PLRG1, TPT1, COPS2, RPPH1, MICALL1, BZW2, SNORD104, IPO5, KCMF1, RPUSD3, ELAC2, SESN2, SDCCAG8, KPNA3, ACLY, MIDEAS, TMEM167A, RNF150, FBXO7,
THOC5, RNF112, MAP3K4, DYNC2I1, KIF1C, CARS2, IER2, PBRM1, MON1B, RPL13A, SLC39A5, PDE12, CCNK, CTAGE11P, LHFPL4, DUS2, SCFD2, NIP7, PITPNB, SFTA2, NYNRIN, EIF5A, USO1, GIT1, ADCY7,
MKRN2, SYNE3, GOLGA5, MEF2A, FUT5, STAMBP, EHD1, REG4, MSH3, ELF5, PCTP, PLB1, RETREG3, AP1G1, TRIOBP, ERMARD, RNF181, PES1, GFPT1, VPS53, ASCC2, GIP, MGA, IARS1, WHAMM,
FCER2, LOC100505776, FAM204A, MTPAP, ATG7, LOC440117, PITPNA, ABCF2, MPRIP, CCDC38, USP38, GAN, RPS24, WDR20, FOXK1, CWH43, EDC3, ARL8B, LAMA2, SEC24B, WTAP, CWC27, ANAPC10, CHPF2, IMP3,
SLC4A7, FBP1, OTUD4, CUL4A, PDSS1, BTBD7, RBM34, RRP9, SUPT3H, UBR1, GABRA1, NOAZFP, F2, NOM1, PDCD4, ARHGAP19, UPF2, DDX24, TGIF2, RBIS, DHX29, MYCBP2, LRRC73, RNF126P1, SLC38A9,
WDR25, CMIP, NABP1, GARS1, UTP14A, RPS14, SNHG3, WDR37, SMARCA5, ZNF770, MTR, COMT, LIN28A, NTSR1, ZNF622, HTR1A, NOP53, GTPBP1, NOX5, SFXN2, NOTCH2, AVL9, GATB, CTRB2, EEF1D,
EXOSC7, SERPINA7, HGF, CSK, MRPL35, ZFP36, SPATA42, EIF3A, ZNF18, CLUH, COX18, MMS19, WDR43, LOC100129361, NCOA4, ACOT9, LSM6, CDK12, ATP11C, PARD3B, POLR1D, TRIP4, TRAF3, FAS-AS1, WDR3,
DUSP14, TP53RK, CHML, LINS1, ACTR2, N4BP1, KATNB1, IL36G, SETD2, ZNF319, EHBP1, ITPRIP, TNPO1, PUS10, YARS1, PARG, CA3, DIAPH3, PIP4K2B, TENT2, RSU1, EIF3E, MED1, SPCS3, GUCD1,
GHITM, THOC7, DDX17, RPL22L1, SMNDC1, SMCR8, DET1, CDC123, INPP5K, TRAPPC2L, DNAJC17, FZD7, SKIC8, ADH5, CASP3, ARHGAP18, FH, ABRAXAS2, DESI1, GPATCH2, RGS8, PHF2P1, IRAK2, PHB2, EXOC1,
ZCCHC9, KIN, DDX52, METTL6, NOP16, TRIM8, PCID2, FBXO8, UBE3C, PLTP, TCAIM, LRRC46, GALK2, TRNT1, FOXJ2, EFR3A, OXSR1, TSLIG2, VPS33B, CCT4, POLR1C, HLA-F-AS1, PALS2, RPS3, LOC100507564,
PPAN, CPEB2, CBFB, IDH3A, CLXN, CDYL, STK32B, ARPIN, EPS8L3, NOC4L, ENPEP, TBC1D2B, KYNU, MOB1A, SLC5A10, RAB37, MTFMT, PRMT9, CCNY, TPI1, SLC25A37, C1QBP, ADAM7, TRPA1, CSNK1G1,
INO80, GATAD2A, LARP4B, ZHX2, SEC23IP, UTP4, S100A11, TXNRD2, AQR, OAS2, MSL1, NCOR1, UTP25, SYCP1, IGF2BP1, CCDC170, DENND4A, DDX54, AFG2A, CREB3L2, RSPO3, INSYN1, BLTP2, EIF5, NDUFAF1,
SPTA1, CCNYL2, CBLN4, COA8, EVC, TMEM71, NPTX2, REXO4, SNX31, MYOZ2, NRDE2, INTS6, UCHL3, SNHG10, STX11, ZDHHC3, GGNBP2, MMP8, AMER1, NAPSB, KLK1, SRRD, HNF1A, PPAT, SLC13A5,
AKAP13, DNAJC3, ATXN1L
